Uterine_Matsumura06_67genes
Homo sapiens, GeneSigDB

Table 1. cDNA microarray analysis showing stronger acrogranin expression in uterine leiomyosarcoma than in smooth muscle NOTE: cDNA microarray analysis was conducted between leiomyosarcoma and uterine smooth muscle tissues. The table lists genes for which expression ratios of leiomyosarcoma/uterine smooth muscle are >3. Expressed sequence tags are excluded.

Tissue: Uterine
Study organism: Human
Platform: Incyte Genomics
Source paper: PMID 16533762, Table11

Genes (66):
ACLY AP2B1 APOC1 CAST CBLN1 CCR1 CDH3 CHI3L1 CLCN4 COL6A3 CTSK ENO1 ENOX2 FST FTH1 FTL GADD45A GPNMB GRN HERC2 HTR2B HTRA1 IDH2 IFI16 IGFBP3
ITGA5 ITGA8 LGMN MANF MFAP4 MMP2 MYO5A NEK4 NKTR NOMO1 NTRK2 PAK2 PCDH7 PCP4 PGM1 PHGDH PPIA PRC1 PROS1 RGS5 ROBO1 RRM1 SDCBP SLC20A1 SLC29A1
SOD2 SYNJ2 TCP1 TGFB3 THBS2 THRB TKT TMOD1 TNC TUBG1 TYROBP UPP1 USP11 USP9X USP9Y XPOT
